Organism: Rattus norvegicus
Source: miEAA, GO Annotations indirect mature

microRNAs (1):
rno-miR-1-3p

microRNA set: negative regulation of connective tissue replacement (GO:1905204)
